Relations of Homo sapiens CSAG1 in curated interaction databases, through Pathway Commons

CSAG1 interacts with AHCYL1 (IntAct) [PMID 32761762]; ANXA2 (IntAct) [PMID 32761762]; APP (BioGRID) [PMID 21832049]; ARID1B (IntAct) [PMID 32761762]; ATP6V1B2 (IntAct) [PMID 32761762]; BAG6 (IntAct) [PMID 32761762]; CCT2 (IntAct) [PMID 32761762]; CCT3 (IntAct) [PMID 32761762]; CHP1 (IntAct) [PMID 32761762]; CPNE1 (IntAct) [PMID 32761762]; CPNE3 (IntAct) [PMID 32761762]; DDB1 (IntAct) [PMID 32761762]; DDX1 (IntAct) [PMID 32761762]; DNAJA1 (IntAct) [PMID 32761762]; DNPEP (IntAct) [PMID 32761762]; DOCK7 (IntAct) [PMID 32761762]; DOCK8 (IntAct) [PMID 32761762]; DYNC1H1 (IntAct) [PMID 32761762]; EEF1A1 (IntAct) [PMID 32761762]; EFTUD2 (IntAct) [PMID 32761762]; EIF3A (IntAct) [PMID 32761762]; EIF3B (IntAct) [PMID 32761762]; HPCAL1 (IntAct) [PMID 32761762]; IGF2R (IntAct) [PMID 32761762]; IGKV3-20 (IntAct) [PMID 32761762].
CSAG1 interacts with IGLC2 (IntAct) [PMID 32761762]; IGLC3 (IntAct) [PMID 32761762]; IPO7 (IntAct) [PMID 32761762]; IPO9 (IntAct) [PMID 32761762]; IQGAP1 (IntAct) [PMID 32761762]; ISYNA1 (IntAct) [PMID 32761762]; KIF5B (IntAct) [PMID 32761762]; LRCH2 (IntAct) [PMID 32761762]; MAN2B2 (IntAct) [PMID 32761762]; MAN2C1 (IntAct) [PMID 32761762]; MAP1LC3A (IntAct/BioGRID) [PMID 35044719]; MAPK3 (IntAct) [PMID 32761762]; MATR3 (IntAct) [PMID 32761762]; MYO6 (IntAct) [PMID 32761762]; NAP1L1 (IntAct) [PMID 32761762]; NAP1L4 (IntAct) [PMID 32761762]; NUP210 (IntAct) [PMID 32761762]; PPP3R1 (IntAct) [PMID 32761762]; PRPF8 (IntAct) [PMID 32761762]; PUF60 (IntAct) [PMID 32761762]; RPL11 (IntAct) [PMID 32761762]; RPS10 (IntAct) [PMID 32761762]; RPS17 (IntAct) [PMID 32761762]; RPS19 (IntAct) [PMID 32761762]; RTCB (IntAct) [PMID 32761762].
CSAG1 interacts with SF3B3 (IntAct) [PMID 32761762]; SLC25A3 (IntAct) [PMID 32761762]; SMARCA4 (IntAct) [PMID 32761762]; SMARCC1 (IntAct) [PMID 32761762]; SMARCC2 (IntAct) [PMID 32761762]; SNRNP200 (IntAct) [PMID 32761762]; SPA17 (IntAct) [PMID 32761762]; SPANXA1 (IntAct) [PMID 32761762]; SPANXA2 (IntAct) [PMID 32761762]; SPANXB1 (IntAct) [PMID 32761762]; SPANXD (IntAct) [PMID 32761762]; SPANXN4 (IntAct) [PMID 32761762]; SRPK1 (IntAct/BioGRID) [PMID 23602568]; SRPK2 (IntAct/BioGRID) [PMID 23602568]; ST13 (IntAct) [PMID 32761762]; TNPO3 (IntAct) [PMID 32761762]; TNRC6B (IntAct) [PMID 32761762]; UBR4 (IntAct) [PMID 32761762]; UBR5 (IntAct) [PMID 32761762]; VCL (IntAct) [PMID 32761762]; XPO7 (IntAct) [PMID 32761762]; YWHAE (IntAct) [PMID 32761762].